# positive regulation of peptide hormone secretion

Organism: Macaca mulatta
Source: Gene Ontology annotations
Aspect: biological process
Evidence codes: IEA electronic annotation

Any process that increases the rate, frequency, or extent of the regulated release of a peptide hormone from secretory granules.

Genes annotated directly: involved in, IEA (5):
- FGA (fibrinogen alpha chain)
- TFR2 (transferrin receptor 2)
- HFE (homeostatic iron regulator)
- FGG (fibrinogen gamma chain)
- FGB (fibrinogen beta chain)

Further genes annotated to more specific terms (44):
- AACS (acetoacetyl-CoA synthetase)
- ADCY8 (adenylate cyclase 8)
- ALDOA (aldolase, fructose-bisphosphate A)
- BLK (BLK proto-oncogene, Src family tyrosine kinase)
- C2CD2L (C2CD2 like)
- CACNA2D1 (calcium voltage-gated channel auxiliary subunit alpha2delta 1)
- CAPN10 (calpain 10)
- CRH (corticotropin releasing hormone)
- CRHR1 (corticotropin releasing hormone receptor 1)
- drb1
- FFAR1 (free fatty acid receptor 1)
- FFAR4 (free fatty acid receptor 4)
- GCG (glucagon)
- GCK (glucokinase)
- GHRL (ghrelin and obestatin prepropeptide)
- GLUD1 (glutamate dehydrogenase 1)
- GPER1 (G protein-coupled estrogen receptor 1)
- IRS2 (insulin receptor substrate 2)
- ISL1 (ISL LIM homeobox 1)
- LOC114676216 (uncharacterized LOC114676216)
- LOC694289
- LRRC8A (leucine rich repeat containing 8 VRAC subunit A)
- MCU (mitochondrial calcium uniporter)
- MLXIPL (MLX interacting protein like)
- NEUROD1 (neuronal differentiation 1)
- NLGN2 (neuroligin 2)
- NNAT (neuronatin)
- NR1H4 (nuclear receptor subfamily 1 group H member 4)
- PDX1 (pancreatic and duodenal homeobox 1)
- PLA2G6 (phospholipase A2 group VI)
- PPP3CB (protein phosphatase 3 catalytic subunit beta)
- RAC1 (Rac family small GTPase 1)
- RAPGEF4 (Rap guanine nucleotide exchange factor 4)
- RBP4 (retinol binding protein 4)
- RFX6 (regulatory factor X6)
- RPH3AL (rabphilin 3A like (without C2 domains))
- SCT (secretin)
- SLC2A2 (solute carrier family 2 member 2)
- SOX4 (SRY-box transcription factor 4)
- TCF7L2 (transcription factor 7 like 2)
- TM7SF3 (transmembrane 7 superfamily member 3)
- TNFSF11 (TNF superfamily member 11)
- TRPM5 (transient receptor potential cation channel subfamily M member 5)
- UCN (urocortin)

Identifier: GO:0090277
Parent terms: is a positive regulation of peptide secretion; is a positive regulation of hormone secretion; is a regulation of peptide hormone secretion
Regulates: positively regulates peptide hormone secretion
Child terms with annotated genes: positive regulation of insulin secretion (38); positive regulation of corticotropin secretion (3); positive regulation of corticotropin-releasing hormone secretion (1); positive regulation of growth hormone secretion (1); positive regulation of glucagon secretion (1); positive regulation of somatostatin secretion (1)
